GO term: glycolipid biosynthetic process
Species: Xenopus laevis
Database: Gene Ontology annotations
Description: The chemical reactions and pathways resulting in the formation of glycolipid, a class of 1,2-di-O-acylglycerols joined at oxygen 3 by a glycosidic linkage to a carbohydrate part (usually a mono-, di- or tri-saccharide).
Identifier: GO:0009247
Synonyms: glycolipid anabolism; glycolipid biosynthesis; glycolipid formation; glycolipid synthesis
Parent terms: is a glycolipid metabolic process; is a lipid biosynthetic process; is a carbohydrate derivative biosynthetic process
Child terms with annotated genes: GPI anchor biosynthetic process (25); glycosphingolipid biosynthetic process (8); dolichol phosphate mannose biosynthetic process (2)
Aspect: biological process
Evidence codes: IEA electronic annotation

Genes annotated directly: acts upstream of or within, IEA (10):
- gal3st1.L (galactose-3-O-sulfotransferase 1 L homeolog)
- gal3st1.S (galactose-3-O-sulfotransferase 1 S homeolog)
- gal3st4.2.L (galactose-3-O-sulfotransferase 4, gene 2 L homeolog)
- gal3st4.3.L (galactose-3-O-sulfotransferase 4, gene 3 L homeolog)
- gal3st4.3.S (galactose-3-O-sulfotransferase 4, gene 3 S homeolog)
- gal3st4.5.L (galactose-3-O-sulfotransferase 4, gene 5 L homeolog)
- gal3st4.5.S (galactose-3-O-sulfotransferase 4, gene 5 S homeolog)
- gba1.L (glucosylceramidase beta 1 L homeolog)
- ugt8.L (UDP glycosyltransferase 8 L homeolog)
- ugt8.S (UDP glycosyltransferase 8 S homeolog)

Further genes annotated to more specific terms (35):
piga.L, st8sia1.L, dpm2.S, pigo.L, st3gal1.S, st3gal1.L, pigb.S, pign.S, pigs.L, pigm.L, st3gal2.L, dpm2.L, pigw.S, st3gal8.S, pigg.S, dpm1.S, pigq.L, mppe1.L, st3gal8.L, pigf.S, pigu.L, pigl.L, pigx.L, pigf.L, pgap3.L,
pigc.S, st3gal2.S, st6galnac6.S, pigc.L, pigq.S, pgap2.L, pigp.L, pgap4.L, dpm1.L, pigk.S
